Mapk8 (mitogen-activated protein kinase 8)
Mus musculus, TransmiR v3, ChIP-seq

Level 1: binding at a predicted promoter (4):
mmu-mir-12185, mmu-mir-339, mmu-mir-5119, mmu-mir-6236

Level 2: binding at a promoter supported by high-throughput data (21):
mmu-mir-6399, mmu-mir-8094, mmu-mir-7652, mmu-mir-7073, mmu-mir-7079, mmu-mir-3572, mmu-mir-3101, mmu-mir-3618, mmu-mir-5113, mmu-let-7f-1, mmu-let-7d, mmu-mir-677, mmu-mir-6975, mmu-let-7a-1, mmu-mir-3069, mmu-mir-148b, mmu-mir-1306, mmu-mir-128-1, mmu-mir-1982, mmu-mir-1291, mmu-mir-709
